calcium ion-regulated exocytosis of neurotransmitter
Homo sapiens, miEAA, miRPathDB GO Biological process mature

microRNAs (1):
hsa-miR-8485
